Organism: Homo sapiens
Source: miEAA, miRPathDB GO Molecular function mature

microRNAs (4):
hsa-miR-6824-5p, hsa-let-7c-3p, hsa-let-7a-2-3p, hsa-let-7g-3p

microRNA set: DNA-(apurinic or apyrimidinic site) endonuclease activity
